# CA13_181, allen brain

Organism: Homo sapiens
Source: Human Reference Atlas ASCT+B tables
Organ: allen brain
References: Siletti, Kimberly et al. 2022. "Transcriptomic diversity of cell types across the adult human brain." bioRxiv. https://doi.org/10.1101/2022.10.12.511898; https://doi.org/10.1101/2022.10.12.511898

Gene markers (3):
- AC004538.3
- COL5A2 (collagen type V alpha 2 chain)
- SLC30A8 (solute carrier family 30 member 8)

Located in: hippocampal gyrus (formation)
